Phenotype: desmosome assembly
Species: Danio rerio
Database: ZFIN single-gene phenotypes, by affected structure or process
Description: A cellular process that results in the aggregation, arrangement and bonding together of a set of components to form a desmosome. A desmosome is a patch-like intercellular junction found in vertebrate tissues, consisting of parallel zones of two cell membranes, separated by an space of 25-35 nm, and having dense fibrillar plaques in the subjacent cytoplasm.
Identifier: GO:0002159
Parent terms: is a desmosome organization; is a cell-cell junction assembly
Aspect: biological process

Genes whose perturbation gives this phenotype (1):
- dsc2l (desmocollin 2 like): (disrupted) TL + MO4-dsc2l ZDB-PUB-120117-1
